oxidoreductase activity, acting on paired donors, with incorporation or reduction of molecular oxygen, with 2-oxoglutarate as one donor, and the other dehydrogenated
Escherichia coli K-12, Gene Ontology annotations

Catalysis of an oxidation-reduction (redox) reaction in which hydrogen or electrons are transferred from 2-oxoglutarate and one other donor, and the latter donor is dehydrogenated.

Identifier: GO:0050498
Parent terms: is a oxidoreductase activity, acting on paired donors, with incorporation or reduction of molecular oxygen
Aspect: molecular function
Evidence codes: IDA direct assay; IEA electronic annotation

Genes annotated directly (1):
- glaH (glutarate dioxygenase GlaH): enables, IDA PMID:30498244; IEA
